Organism: Danio rerio
Source: FishEnrichr library GO Biological Process 2018
Set type: genes annotated to a Gene Ontology biological process

Genes (15):
- clrn1 (clarin 1)
- rab35b (RAB35, member RAS oncogene family b)
- si:dkey-16l2
- si:dkey-76b14
- vps52 (VPS52 subunit of GARP complex)
- rab35a (RAB35, member RAS oncogene family a)
- rab11fip4b (RAB11 family interacting protein 4 (class II) b)
- arl4cb (ARF like GTPase 4Cb)
- dennd1a (DENN domain containing 1A)
- dennd1b (DENN domain containing 1B)
- rab13 (RAB13, member RAS oncogene family)
- rab11fip3 (RAB11 family interacting protein 3 (class II))
- rab11fip4a (RAB11 family interacting protein 4 (class II) a)
- vps51 (VPS51 subunit of GARP complex)
- arl4ca (ARF like GTPase 4Ca)

Gene list: endocytic recycling (GO:0032456)
